Organism: Gallus gallus
Source: Gene Ontology annotations
Aspect: biological process
Evidence codes: IBA biological aspect of ancestor; IEA electronic annotation

Genes annotated directly (4):
- HSF2BP (heat shock transcription factor 2 binding protein): involved in, IEA
- LOC769510 (uncharacterized LOC769510): involved in, IBA
- MEIOC: involved in, IBA; IEA
- TDRD9 (tudor domain containing 9): involved in, IEA

GO term: male meiosis I
A cell cycle process comprising the steps by which a cell progresses through male meiosis I, the first meiotic division in the male germline.
Identifier: GO:0007141
Synonyms: male meiosis I nuclear division
Parent terms: is a meiosis I; is a male meiotic nuclear division
